GO term: galactosylxylosylprotein 3-beta-galactosyltransferase activity
Species: Mus musculus
Database: Gene Ontology annotations
Description: Catalysis of the reaction: 4-beta-D-galactosyl-O-beta-D-xylosylprotein + UDP-galactose = 3-beta-D-galactosyl-4-beta-D-galactosyl-O-beta-D-xylosylprotein + UDP.
Identifier: GO:0047220
Parent terms: is a UDP-galactosyltransferase activity; is a catalytic activity, acting on a glycoprotein
Aspect: molecular function
Evidence codes: IBA biological aspect of ancestor; IDA direct assay; IEA electronic annotation; ISO sequence orthology; ISS sequence or structural similarity

Genes annotated directly (1):
- B3galt6 (UDP-Gal:betaGal beta 1,3-galactosyltransferase, polypeptide 6): enables, IDA PMID:11551958; IDA (part of glycosaminoglycan biosynthetic process; occurs in Golgi apparatus) PMID:11551958; IEA; ISS; 2 more
